Organism: Homo sapiens
Source: DSigDB
Evidence: approved drug, PubChem bioassay activity

Targets (4):
- S1PR1 (sphingosine-1-phosphate receptor 1): EC50 0.0003 uM; EC50 0.002 uM; IC50 0.84 uM
- S1PR3 (sphingosine-1-phosphate receptor 3): EC50 0.003 uM
- S1PR4 (sphingosine-1-phosphate receptor 4): EC50 0.0003 uM
- S1PR5 (sphingosine-1-phosphate receptor 5): EC50 0.0003 uM

Compound: Fingolimod
